Transcription factor: ONECUT1 (one cut homeobox 1)
Species: Homo sapiens
Database: ChEA3 tissue library, muscle
Content: genes co-expressed with the factor in samples of this tissue

Co-expressed genes (300):
RFX6, SPTSSB, NR6A1, RP11-753E22.3, SGPP2, PLPPR1, WNT8A, GLYATL1P1, WNK3, LHX8, CPN1, SALL1, TPM3P9, TRIM71, AC000374.1, HSD3B2, PAPOLB, TOX3, SLC31A1, RP11-234B24.5, GRIN2A, OR5BH1P, NRG3, CHST9, FAM181B,
AFF2, KCNH8, ZNF280C, CLEC6A, RP13-395E19.4, SEC61A2, RP11-618I10.2, SPATA16, OR7E145P, RP11-545J16.1, AE000660.4, E2F5, RP11-59E19.3, GLT6D1, USP51, OR5V1, HTR2C, ZNF965P, NXF4, CYP4A22, CTAGE16P, THAP12P5, TAAR2, GK2, CTC-499B15.1,
MAGEB16, RP11-1E11.2, TRPC7, PCYT1B, RP6-22P16.1, RP11-191H23.1, CYLC1, TENT5D, USP8P1, DAB1, SPATA31A5, RNASE9, SLC17A3, ZNF124, MTCYBP20, TESMIN, FSHB, LARP1BP1, IGLCOR22-1, ZNF733P, ST8SIA3, OR5M7P, FOXA2, TSEN2P1, OR5AM1P,
MARK2P11, FAM184A, OR8J3, MTND5P27, CTD-3233P19.8, PSMC1P13, AC005609.2, ARHGAP42P3, ZNF571, DUX4L13, UGT2B29P, ACTR3BP2, FRG2DP, AC152010.1, ADIPOR1P1, ITSN1, NPB, LALBA, WDR72, MTND4P27, ALDH7A1, RP11-626K17.5, RP11-747I9.1, MTCYBP12, FCRL4,
GXYLT1P3, OR2L5, TMEM207, KIAA1958, NOS1AP, PRSS16, SLC39A12, TRPC5, OR5M2P, RP6-149D17.1, GALNTL5, GNL2P1, DYDC2, PHF21A, NOL4, KRTAP24-1, RP11-536C10.10, SEPTIN3, RP11-51C14.1, ATP1B2, RP11-300D11.3, AC092646.1, MARK2P10, CFHR4, OR5H15,
RP11-8L8.1, SLCO1B1, SLITRK2, RP11-64C12.3, TCP11X2, RBPJP5, RP11-603J24.9, OR10AE1P, RP11-560O20.1, SERPINI2, DCAKD, MTCYBP15, ATP5MFP6, INTS4P1, TERF1P2, ZNF804B, MAGEB6B, TMPRSS3, TOPORSLP, FBXO47, HACD3, OTP, RAB25, G6PC2, OR5D2P,
SPECC1, ROBO2, BRWD3, FAM27E3, MUC7, CCDC160, OR4C15, KARS1P2, ANKRD31, RP11-50O21.1, KCTD1, ADAM18, ARMC3, RP11-448K10.1, SVOPL, OR4A5, OR10T2, ZNF355P, RP11-93O17.1, CASK, USP6NL, GABRB3, TMPRSS11F, COL6A5, JAKMIP2,
GABRR3, RAB28P3, GRIN2B, ZNF101P1, AL672296.1, FAM117B, BRS3, CYP7A1, SPATA31D5P, SATL1, PGA3, XKR7, DNAJC10, STRBP, CHMP1B2P, OR6C70, LDHBP3, PGBD4P6, DYNAP, RP11-101E19.7, TMPRSS11A, OR9K2, RP11-521C20.1, OR4L1, GOLGA2P1,
ZSWIM5, TJP1, SALL1P1, EPB41L4A, USH2A, ENTHD1, C18orf63, PLCH1, USP17L22, SLC30A8, SLC5A12, CHIAP2, OR2H1, DDX18, PLCXD2, GNGT1, RP11-1134I14.2, VN1R92P, PROSER1, AC125634.1, HCFC2P1, ANKEF1, SYT10, LUZP4, ADAM20P2,
RP1-274L7.4, FCRL3, ADGRV1, ZNF391, NLRP5, UNC5D, C1orf87, ARID3B, BCORL1, OR6C66P, OR2W1, MTCO2P31, RP11-167N24.3, GPR19, RSL24D1P8, SRRM4, UMODL1, RP1-81D8.5, MC2R, GLYATL1, KCNK10, SLC22A16, GCM2, THAP12P4, KYNUP3,
MROH2A, TBX22, POU3F4, SAP130, FLRT3, RAD51AP2, ARHGEF9, RSU1P2, ORC6, NLRP9, CLXN, SSX3, GOLGA6L6, MARVELD2, GAD2, CPNE4, ADAM2, FAM231D, RGS13, CSTF3, ZNF840P, CCDC6, OR10D5P, PRAMENP, AC243790.1,
RP11-341D18.2, CBX5, ASXL3, GOLGA8F, ST18, SLC9B1P4, CBL, AOX3P, AC010980.2, CACNG3, AP003385.2, PDK3, CDH9, RP4-791C19.1, CFAP65, ANKRD34C, AP000641.1, RP11-790I12.3, PARP11, SLC25A3P1, HSPA8P17, ARHGAP42P1, OR10R1P, SCML4, VN2R3P
